Organism: Escherichia coli K-12
Source: Gene Ontology annotations
Aspect: biological process
Evidence codes: IBA biological aspect of ancestor; IDA direct assay; IEA electronic annotation; NAS non-traceable author statement

Genes annotated directly (21):
- fdhF: involved in, NAS PMID:22771922; IDA PMID:25157147; IEA
- fdnG: acts upstream of or within, IDA PMID:1099093 | involved in, NAS PMID:11884747; IBA; IEA
- fdnH: acts upstream of or within, IDA PMID:1099093 | involved in, NAS PMID:11884747; IEA; IBA
- fdnI: acts upstream of or within, IDA PMID:1099093 | involved in, NAS PMID:11884747; IBA; IEA
- fdoG: acts upstream of or within, IDA PMID:1504073; IDA PMID:8522521 | involved in, NAS PMID:1504073; IBA; IEA
- fdoH: acts upstream of or within, IDA PMID:1504073; IDA PMID:8522521 | involved in, NAS PMID:1504073; IEA; IBA
- fdoI: acts upstream of or within, IDA PMID:8522521 | involved in, NAS PMID:1504073; IBA; IEA
- hybA (hydrogenase 2): involved in, IBA
- hycB (hydrogenase 3): involved in, IDA PMID:25157147
- hycC (hydrogenase 3 membrane subunit HycC): involved in, IDA PMID:25157147; IBA
- hycD (hydrogenase 3 membrane subunit HycD): involved in, IDA PMID:25157147
- hycE (hydrogenase 3 large subunit): involved in, IDA PMID:25157147
- hycF (hydrogenase 3): involved in, IDA PMID:25157147
- hycG (hydrogenase 3): involved in, IDA PMID:25157147; IBA
- hyfB (hydrogenase 4 component B): involved in, NAS PMID:22771922; IBA
- hyfC (hydrogenase 4 component C): involved in, NAS PMID:22771922
- hyfD (hydrogenase 4 component D): involved in, NAS PMID:22771922
- hyfE (hydrogenase 4 component E): involved in, NAS PMID:22771922
- hyfF (hydrogenase 4 component F): involved in, NAS PMID:22771922
- hyfG (hydrogenase 4 catalytic subunit HyfG): involved in, NAS PMID:22771922
- hyfI (hydrogenase 4 catalytic subunit HyfI): involved in, IBA

Complexes and other annotated entities (4):
- Formate dehydrogenase Z complex: involved in, NAS PMID:1504073
- Formate dehydrogenase N complex: involved in, NAS PMID:11884747
- Formate hydrogenlyase-H/Hydrogenase-3 complex: involved in, IDA PMID:25157147
- Formate hydrogenlyase-H/Hydrogenase-4 complex: involved in, NAS PMID:22771922

GO term: formate oxidation
The chemical reactions and pathways by which formate is converted to CO2.
Identifier: GO:0015944
Synonyms: formic acid oxidation
Parent terms: is a formate metabolic process
